PI15 (Homo sapiens): relations recorded in curated interaction databases

PI15 interacts with ADAMTS7 (BioGRID) [PMID 33961781]; AGRN (BioGRID) [PMID 33961781]; ALG11 (BioGRID) [PMID 33961781]; ARSK (BioGRID) [PMID 33961781]; BMP1 (BioGRID) [PMID 33961781]; BMP8A (BioGRID) [PMID 33961781]; CCNH (BioGRID) [PMID 33961781]; CDK7 (BioGRID) [PMID 33961781]; CERCAM (BioGRID) [PMID 33961781]; CHID1 (BioGRID) [PMID 33961781]; CHPF2 (BioGRID) [PMID 33961781]; CHRD (BioGRID) [PMID 33961781]; CILP2 (BioGRID) [PMID 33961781]; CSPG4 (BioGRID) [PMID 33961781]; DHFR (BioGRID) [PMID 33961781]; EDEM3 (BioGRID) [PMID 33961781]; EOGT (BioGRID) [PMID 33961781]; ERFE (BioGRID) [PMID 33961781]; EXT2 (BioGRID) [PMID 33961781]; FGFR3 (BioGRID) [PMID 33961781]; FGFR4 (BioGRID) [PMID 33961781]; FOXRED2 (BioGRID) [PMID 33961781]; FUT11 (BioGRID) [PMID 33961781]; GALNS (BioGRID) [PMID 33961781]; GALNT10 (BioGRID) [PMID 33961781].
PI15 interacts with GALNT12 (BioGRID) [PMID 33961781]; GALNT18 (BioGRID) [PMID 33961781]; GANAB (BioGRID) [PMID 33961781]; GDF15 (BioGRID) [PMID 33961781]; GLS (BioGRID) [PMID 33961781]; HLA-DQB1 (BioGRID) [PMID 33961781]; HNRNPA1L2 (BioGRID) [PMID 33961781]; HSPA5 (BioGRID) [PMID 33961781]; HSPG2 (BioGRID) [PMID 33961781]; IL17RA (BioGRID) [PMID 33961781]; KIAA0319L (BioGRID) [PMID 33961781]; LAMA5 (BioGRID) [PMID 33961781]; LAMB2 (BioGRID) [PMID 33961781]; LAMB3 (BioGRID) [PMID 33961781]; LAMC1 (BioGRID) [PMID 33961781]; LDLR (BioGRID) [PMID 33961781]; LOXL2 (BioGRID) [PMID 33961781]; LRP5 (BioGRID) [PMID 33961781]; LRP6 (BioGRID) [PMID 33961781]; MAN2B1 (BioGRID) [PMID 33961781]; MAN2B2 (BioGRID) [PMID 33961781]; MANBA (BioGRID) [PMID 33961781]; METRN (BioGRID) [PMID 33961781]; METRNL (BioGRID) [PMID 33961781]; MIB2 (BioGRID) [PMID 33961781].
PI15 interacts with MMP15 (BioGRID) [PMID 33961781]; MNAT1 (BioGRID) [PMID 33961781]; MRM2 (BioGRID) [PMID 33961781]; MTMR1 (BioGRID) [PMID 33961781]; MYC (BioGRID) [PMID 35013218]; NAAA (BioGRID) [PMID 33961781]; NAGLU (BioGRID) [PMID 33961781]; NMU (BioGRID) [PMID 33961781]; P3H3 (BioGRID) [PMID 33961781]; P3H4 (BioGRID) [PMID 33961781]; PBXIP1 (BioGRID) [PMID 33961781]; PCSK5 (BioGRID) [PMID 33961781]; PCSK9 (BioGRID) [PMID 33961781]; PKLR (BioGRID) [PMID 33961781]; PLXNA1 (BioGRID) [PMID 33961781]; POGLUT1 (BioGRID) [PMID 33961781]; POM121C (BioGRID) [PMID 33961781]; PTPRU (BioGRID) [PMID 33961781]; SEMA3B (BioGRID) [PMID 33961781]; SGSH (BioGRID) [PMID 33961781]; SLCO1A2 (BioGRID) [PMID 33961781]; SORL1 (BioGRID) [PMID 33961781]; SUMF1 (BioGRID) [PMID 33961781]; SUN2 (BioGRID) [PMID 33961781]; SUPT6H (BioGRID) [PMID 33961781].
PI15 interacts with THBS1 (BioGRID) [PMID 33961781]; THSD4 (BioGRID) [PMID 33961781]; TINAGL1 (BioGRID) [PMID 33961781]; TOR3A (BioGRID) [PMID 33961781]; TRIM37 (BioGRID) [PMID 33961781]; UGGT2 (BioGRID) [PMID 33961781]; UXS1 (BioGRID) [PMID 33961781]; XYLT2 (BioGRID) [PMID 33961781].